# dihydrolipoyl dehydrogenase (NADH) activity

Organism: Saccharomyces cerevisiae S288C
Source: Gene Ontology annotations
Aspect: molecular function
Evidence codes: IBA biological aspect of ancestor; IDA direct assay; IEA electronic annotation; IMP mutant phenotype; NAS non-traceable author statement; RCA reviewed computational analysis

Catalysis of the reaction: N(6)-[(R)-dihydrolipoyl]-L-lysyl-[protein] + NAD+ = N(6)-[(R)-lipoyl]-L-lysyl-[protein] + NADH + H+.

Genes annotated directly (2):
- LPD1 (dihydrolipoyl dehydrogenase): enables, IDA PMID:2821168; IMP (part of cellular respiration) PMID:3528755; IEA; IBA; 3 more
- IRC15 (Irc15p): enables, IBA

Complexes and other annotated entities (1):
- Mitochondrial pyruvate dehydrogenase complex: enables, NAS PMID:18180296

Identifier: GO:0004148
Parent terms: is a oxidoreductase activity, acting on a sulfur group of donors, NAD(P) as acceptor
